Depressive disorder
Homo sapiens, DisGeNET, curated associations

UMLS: C0011581
Class: Mental or Behavioral Dysfunction

Associated genes (288):
- SLC6A4: score 0.70; CTD, PSYGENET; 9 papers
- FGFR1: score 0.62; CTD, PSYGENET; 5 papers
- SOD1: score 0.62; CTD, PSYGENET; 3 papers
- BDNF: score 0.60; CTD, PSYGENET; 7 papers
- CRH: score 0.60; CTD, PSYGENET; 7 papers
- NR3C1: score 0.60; CTD, PSYGENET; 6 papers
- IL6: score 0.60; CTD, PSYGENET; 6 papers
- KCNK2: score 0.60; CTD, PSYGENET; 6 papers
- MTHFR: score 0.60; CTD, PSYGENET; 6 papers
- NPY: score 0.60; CTD, PSYGENET; 7 papers
- PTGS2: score 0.60; CTD, PSYGENET; 6 papers
- S100A10 (S100 calcium binding protein A10): score 0.60; CTD, PSYGENET; 3 papers
- DISC1: score 0.60; CTD, PSYGENET; 6 papers
- TPH2 (tryptophan hydroxylase 2): score 0.60; CTD, PSYGENET; 6 papers
- POMC (proopiomelanocortin): score 0.59; CTD, PSYGENET; 6 papers
- GSK3B: score 0.57; CTD, PSYGENET; 5 papers
- CNR2 (cannabinoid receptor 2): score 0.55; CTD, PSYGENET; 5 papers
- HTR7: score 0.53; CTD, PSYGENET; 6 papers
- RELN: score 0.53; CTD, PSYGENET; 4 papers
- GLO1: score 0.52; CTD, PSYGENET; 2 papers
- COMT: score 0.50; PSYGENET; 5 papers
- DRD2: score 0.50; PSYGENET; 5 papers
- HTR2A: score 0.50; PSYGENET; 5 papers
- SNAP25: score 0.50; CTD, PSYGENET; 2 papers
- MT-CO2: score 0.47; PSYGENET; 5 papers
- PON1: score 0.47; CTD; 1 papers
- SLC18A2: score 0.46; PSYGENET; 5 papers
- PER2: score 0.45; PSYGENET; 5 papers
- PSEN1: score 0.44; PSYGENET; 5 papers
- GABRB3: score 0.43; PSYGENET; 5 papers
- GRIN2A (glutamate ionotropic receptor NMDA type subunit 2A): score 0.43; PSYGENET; 4 papers
- PER3: score 0.43; PSYGENET; 2 papers
- HTT: score 0.42; PSYGENET; 4 papers
- WFS1: score 0.42; PSYGENET; 3 papers
- AR (androgen receptor): score 0.40; PSYGENET; 5 papers
- ATP1A3: score 0.40; PSYGENET; 1 papers
- CNR1: score 0.40; PSYGENET; 5 papers
- CREB1: score 0.40; PSYGENET; 5 papers
- CRHR1: score 0.40; PSYGENET; 5 papers
- CYP2D6: score 0.40; PSYGENET; 5 papers
- ACE: score 0.40; PSYGENET; 1 papers
- DRD4: score 0.40; PSYGENET; 5 papers
- DUSP6 (dual specificity phosphatase 6): score 0.40; PSYGENET; 1 papers
- ESR1: score 0.40; PSYGENET; 5 papers
- FKBP5: score 0.40; PSYGENET; 5 papers
- GAD1: score 0.40; PSYGENET; 4 papers
- GRN: score 0.40; PSYGENET; 3 papers
- GRIN2B: score 0.40; PSYGENET; 5 papers
- HCRT: score 0.40; PSYGENET; 5 papers
- HTR1A: score 0.40; PSYGENET; 5 papers
- HTR2C (5-hydroxytryptamine receptor 2C): score 0.40; PSYGENET; 5 papers
- IGF1: score 0.40; PSYGENET; 5 papers
- IL1B: score 0.40; PSYGENET; 5 papers
- IL18: score 0.40; PSYGENET; 3 papers
- IDO1: score 0.40; PSYGENET; 4 papers
- LEP (leptin): score 0.40; PSYGENET; 5 papers
- MAOA: score 0.40; PSYGENET; 5 papers
- NR3C2: score 0.40; PSYGENET; 5 papers
- NTRK2: score 0.40; PSYGENET; 5 papers
- OPRK1: score 0.40; PSYGENET; 5 papers
- OXTR: score 0.40; PSYGENET; 5 papers
- P2RX7: score 0.40; PSYGENET; 5 papers
- ABCB1: score 0.40; PSYGENET; 5 papers
- PRNP: score 0.40; PSYGENET; 1 papers
- S100B: score 0.40; PSYGENET; 5 papers
- SLC6A2 (solute carrier family 6 member 2): score 0.40; PSYGENET; 5 papers
- SLC6A3: score 0.40; PSYGENET; 5 papers
- TAC1: score 0.40; PSYGENET; 5 papers
- TNF: score 0.40; PSYGENET; 5 papers
- TPH1: score 0.40; PSYGENET; 5 papers
- VEGFA: score 0.40; PSYGENET; 5 papers
- FGF17: score 0.40; PSYGENET; 1 papers
- SGCE: score 0.40; PSYGENET; 1 papers
- ARTN: score 0.40; PSYGENET; 5 papers
- GAL: score 0.40; PSYGENET; 5 papers
- IL1A: score 0.39; PSYGENET; 5 papers
- REN: score 0.39; PSYGENET; 5 papers
- CLOCK (clock circadian regulator): score 0.39; PSYGENET; 5 papers
- CACNA1C (calcium voltage-gated channel subunit alpha1 C): score 0.38; PSYGENET; 5 papers
- CYP2C19: score 0.38; PSYGENET; 4 papers
- FGF2: score 0.38; CTD; 1 papers
- GRIA1: score 0.38; PSYGENET; 5 papers
- CXCL8: score 0.38; PSYGENET; 4 papers
- NGF: score 0.38; PSYGENET; 1 papers
- NOS1: score 0.38; CTD; 1 papers
- ALB: score 0.37; CTD; 1 papers
- PDE4A (phosphodiesterase 4A): score 0.37; PSYGENET; 5 papers
- PCLO: score 0.37; PSYGENET; 5 papers
- BICC1: score 0.37; PSYGENET; 2 papers
- AKT1: score 0.36; PSYGENET; 5 papers
- BMAL1: score 0.36; PSYGENET; 3 papers
- DRD3: score 0.36; PSYGENET; 5 papers
- GABPA: score 0.36; PSYGENET; 1 papers
- GFAP: score 0.36; PSYGENET; 3 papers
- GNB3: score 0.36; PSYGENET; 5 papers
- HP: score 0.36; PSYGENET; 3 papers
- HTR1B: score 0.36; PSYGENET; 5 papers
- NOS2 (nitric oxide synthase 2): score 0.36; PSYGENET; 5 papers
- TNFRSF1A: score 0.36; PSYGENET; 5 papers
- BRCA1 (BRCA1 DNA repair associated): score 0.35; PSYGENET; 5 papers
- HTR3A: score 0.35; PSYGENET; 4 papers
- MAOB: score 0.35; PSYGENET; 3 papers
- NOS3 (nitric oxide synthase 3): score 0.35; PSYGENET; 4 papers
- PDE4B: score 0.35; PSYGENET; 5 papers
- MAPK3: score 0.35; PSYGENET; 5 papers
- FTO: score 0.35; PSYGENET; 3 papers
- CHRM2 (cholinergic receptor muscarinic 2): score 0.34; PSYGENET; 4 papers
- CHRNA4: score 0.34; PSYGENET; 3 papers
- DBH: score 0.34; PSYGENET; 5 papers
- DRD1: score 0.34; PSYGENET; 3 papers
- RORA: score 0.34; PSYGENET; 3 papers
- STAT3: score 0.34; PSYGENET; 1 papers
- TGFB1: score 0.34; PSYGENET; 1 papers
- TNFRSF1B: score 0.34; PSYGENET; 4 papers
- VGF: score 0.34; PSYGENET; 4 papers
- HOMER1: score 0.34; PSYGENET; 3 papers
- CARTPT: score 0.34; PSYGENET; 4 papers
- ADCY7: score 0.33; PSYGENET; 2 papers
- ADORA2A: score 0.33; CTD; 1 papers
- ADRA2A: score 0.33; PSYGENET; 4 papers
- AGT: score 0.33; PSYGENET; 5 papers
- APP: score 0.33; PSYGENET; 5 papers
- APRT: score 0.33; PSYGENET; 5 papers
- BCL2 (BCL2 apoptosis regulator): score 0.33; PSYGENET; 5 papers
- CRY1: score 0.33; PSYGENET; 2 papers
- CRY2: score 0.33; PSYGENET; 4 papers
- DPYSL2: score 0.33; PSYGENET; 1 papers
- DUSP1: score 0.33; PSYGENET; 5 papers
- GAP43: score 0.33; PSYGENET; 1 papers
- MCHR1: score 0.33; PSYGENET; 5 papers
- GRM7: score 0.33; PSYGENET; 5 papers
- NRG1: score 0.33; PSYGENET; 2 papers
- HSD11B1: score 0.33; PSYGENET; 1 papers
- HTR4: score 0.33; PSYGENET; 4 papers
- ATXN3: score 0.33; PSYGENET; 5 papers
- MTR: score 0.32; PSYGENET; 2 papers
- NCAM1: score 0.33; PSYGENET; 4 papers
- OPRM1: score 0.33; PSYGENET; 4 papers
- PDYN: score 0.33; PSYGENET; 5 papers
- SAT1: score 0.33; PSYGENET; 2 papers
- SLC1A2: score 0.33; PSYGENET; 3 papers
- TRH: score 0.33; PSYGENET; 5 papers
- DTNBP1: score 0.33; PSYGENET; 4 papers
- ADCY5 (adenylate cyclase 5): score 0.32; PSYGENET; 2 papers
- CAMK2A: score 0.32; PSYGENET; 1 papers
- CDKN2A: score 0.32; PSYGENET; 3 papers
- CHAT: score 0.32; PSYGENET; 2 papers
- CNTF: score 0.32; PSYGENET; 4 papers
- CRHBP: score 0.32; PSYGENET; 3 papers
- CRHR2: score 0.32; PSYGENET; 4 papers
- GH1: score 0.32; PSYGENET; 3 papers
- GPX1: score 0.32; PSYGENET; 1 papers
- GRIA3 (glutamate ionotropic receptor AMPA type subunit 3): score 0.32; PSYGENET; 3 papers
- GSTM1: score 0.32; PSYGENET; 4 papers
- GTS: score 0.32; PSYGENET; 1 papers
- IFNA2: score 0.32; CTD; 4 papers
- STMN1: score 0.32; PSYGENET; 3 papers
- NGFR: score 0.32; PSYGENET; 2 papers
- PDE1B: score 0.32; PSYGENET; 1 papers
- PMCH: score 0.32; PSYGENET; 1 papers
- RAC1: score 0.32; PSYGENET; 2 papers
- SLC18A1: score 0.32; PSYGENET; 1 papers
- SOD2: score 0.32; PSYGENET; 1 papers
- TACR1: score 0.32; PSYGENET; 5 papers
- TH: score 0.32; PSYGENET; 5 papers
- TTR: score 0.32; PSYGENET; 5 papers
- UCN: score 0.32; PSYGENET; 2 papers
- GALR2: score 0.32; PSYGENET; 2 papers
- TIMELESS: score 0.32; PSYGENET; 2 papers
- NRXN1: score 0.32; PSYGENET; 1 papers
- NR1D1: score 0.32; PSYGENET; 1 papers
- HDAC9: score 0.32; PSYGENET; 1 papers
- MED12: score 0.32; PSYGENET; 2 papers
- DCANP1: score 0.32; PSYGENET; 1 papers
- ANKK1 (ankyrin repeat and kinase domain containing 1): score 0.32; PSYGENET; 2 papers
- DAOA: score 0.32; PSYGENET; 2 papers
- HCN1: score 0.32; PSYGENET; 2 papers
- NPS: score 0.32; PSYGENET; 1 papers
- ADCY8: score 0.31; PSYGENET; 1 papers
- ADCYAP1: score 0.31; PSYGENET; 4 papers
- ADRB1: score 0.31; PSYGENET; 2 papers
- AQP4 (aquaporin 4): score 0.31; PSYGENET; 1 papers
- ASMT: score 0.31; PSYGENET; 2 papers
- ATF3: score 0.31; PSYGENET; 1 papers
- CALM2: score 0.31; PSYGENET; 5 papers
- CDH13: score 0.31; PSYGENET; 1 papers
- CMKLR1: score 0.31; PSYGENET; 1 papers
- CSF3: score 0.31; CTD; 1 papers
- DLG4: score 0.31; PSYGENET; 1 papers
- DPP4: score 0.31; PSYGENET; 2 papers
- EGR3: score 0.31; PSYGENET; 1 papers
- ACSL4: score 0.31; CTD; 1 papers
- FOLH1: score 0.31; PSYGENET; 1 papers
- GABRA6: score 0.31; PSYGENET; 1 papers
- GLUL: score 0.31; PSYGENET; 1 papers
- GRIK3: score 0.31; PSYGENET; 1 papers
- GYPE: score 0.31; PSYGENET; 2 papers
- HTR1D: score 0.31; PSYGENET; 2 papers
- IL6R: score 0.31; PSYGENET; 1 papers
- KCNJ6: score 0.31; PSYGENET; 2 papers
- LIF: score 0.31; PSYGENET; 1 papers
- LTA4H: score 0.31; PSYGENET; 1 papers
- M6PR: score 0.31; PSYGENET; 1 papers
- MC1R: score 0.31; PSYGENET; 1 papers
- MC4R: score 0.31; PSYGENET; 1 papers
- MIF: score 0.31; CTD; 1 papers
- NTS: score 0.31; PSYGENET; 1 papers
- OAS2: score 0.31; PSYGENET; 1 papers
- OXT: score 0.31; PSYGENET; 5 papers
- PDE4D: score 0.31; PSYGENET; 3 papers
- PLA2G2A: score 0.31; PSYGENET; 1 papers
- PNOC: score 0.31; PSYGENET; 3 papers
- MAPK8: score 0.31; PSYGENET; 2 papers
- MAP2K5: score 0.31; PSYGENET; 1 papers
- PYY: score 0.31; PSYGENET; 2 papers
- RGS1: score 0.31; PSYGENET; 1 papers
- SYN1: score 0.31; PSYGENET; 4 papers
- TLE1: score 0.31; PSYGENET; 1 papers
- HTR3B: score 0.31; PSYGENET; 1 papers
- LGI1 (leucine rich glioma inactivated 1): score 0.31; PSYGENET; 1 papers
- HDAC6: score 0.31; PSYGENET; 1 papers
- DEAF1: score 0.31; PSYGENET; 4 papers
- CPLX2: score 0.31; PSYGENET; 1 papers
- CPLX1: score 0.31; PSYGENET; 1 papers
- WWC1: score 0.31; PSYGENET; 1 papers
- PEX5L: score 0.31; PSYGENET; 1 papers
- GHRL: score 0.31; CTD; 1 papers
- SLCO1C1 (solute carrier organic anion transporter family member 1C1): score 0.31; PSYGENET; 1 papers
- SLC29A3: score 0.31; PSYGENET; 1 papers
- RNF123: score 0.31; PSYGENET; 2 papers
- PPP1R1B (protein phosphatase 1 regulatory inhibitor subunit 1B): score 0.31; PSYGENET; 1 papers
- DIXDC1: score 0.31; CTD; 1 papers
- DAOA-AS1: score 0.31; PSYGENET; 1 papers
- TAAR6 (trace amine associated receptor 6): score 0.31; PSYGENET; 1 papers
- MMAB: score 0.31; PSYGENET; 1 papers
- NPSR1: score 0.31; PSYGENET; 1 papers
- A2M: score 0.30; PSYGENET; 2 papers
- AANAT: score 0.30; PSYGENET; 1 papers
- ALK: score 0.30; PSYGENET; 1 papers
- ARRB2: score 0.30; PSYGENET; 1 papers
- ATF4: score 0.30; PSYGENET; 1 papers
- ATP2A2: score 0.30; PSYGENET; 2 papers
- BAG1: score 0.30; PSYGENET; 1 papers
- SERPINA6 (serpin family A member 6): score 0.30; PSYGENET; 1 papers
- CHRNA2: score 0.30; PSYGENET; 1 papers
- CHRNB3: score 0.30; PSYGENET; 1 papers
- DGKB: score 0.30; PSYGENET; 1 papers
- DRD5 (dopamine receptor D5): score 0.30; CTD; 1 papers
- DUSP4: score 0.30; PSYGENET; 2 papers
- FGFR2: score 0.30; PSYGENET; 2 papers
- FTH1: score 0.30; CTD; 1 papers
- FTL: score 0.30; CTD; 1 papers
- GABRA3: score 0.30; PSYGENET; 1 papers
- GNB1: score 0.30; CTD; 1 papers
- GRID1: score 0.30; PSYGENET; 3 papers
- GRM1: score 0.30; PSYGENET; 5 papers
- GRPR (gastrin releasing peptide receptor): score 0.30; PSYGENET; 1 papers
- GSK3A: score 0.30; CTD; 1 papers
- GSTT1: score 0.30; PSYGENET; 1 papers
- HCRTR1: score 0.30; PSYGENET; 2 papers
- IMPA2: score 0.30; PSYGENET; 1 papers
- NEFM: score 0.30; PSYGENET; 1 papers
- NPAS2: score 0.30; PSYGENET; 2 papers
- NPY1R: score 0.30; CTD; 1 papers
- PENK: score 0.30; PSYGENET; 4 papers
- PITX3: score 0.30; PSYGENET; 1 papers
- PPP3CC: score 0.30; PSYGENET; 1 papers
- PRKCI: score 0.30; PSYGENET; 1 papers
- SELP: score 0.30; CTD; 1 papers
- SFRP1: score 0.30; PSYGENET; 1 papers
- SLC1A1: score 0.30; PSYGENET; 1 papers
- SLC6A1: score 0.30; PSYGENET; 2 papers
- SRD5A1: score 0.30; PSYGENET; 1 papers
- TG: score 0.30; CTD; 1 papers
- CHRNA6 (cholinergic receptor nicotinic alpha 6 subunit): score 0.30; PSYGENET; 1 papers
- HSPB3: score 0.30; PSYGENET; 1 papers
- TBX19: score 0.30; PSYGENET; 1 papers
- ARHGEF10: score 0.30; PSYGENET; 1 papers
- HDAC5: score 0.30; PSYGENET; 2 papers
- HPSE: score 0.30; PSYGENET; 1 papers
- STIP1: score 0.30; PSYGENET; 1 papers
- CADM1: score 0.30; CTD; 1 papers
- FGF20: score 0.30; PSYGENET; 1 papers
- DKK4: score 0.30; PSYGENET; 1 papers
- FEV (FEV transcription factor, ETS family member): score 0.30; PSYGENET; 1 papers
- ALG8: score 0.30; PSYGENET; 1 papers
- CSMD2: score 0.30; PSYGENET; 1 papers
- OR7D4: score 0.30; PSYGENET; 1 papers
